UCF 101
Homo sapiens, Harmonizome dataset CTD Gene-Chemical Interactions

Link: http://ctdbase.org/detail.go?type=chem&acc=C501517
Set type: chemical
Association: gene-chemical associations by manual literature curation
Measurement: association by literature curation

Genes (13):
BIRC2 CASP3 HAX1 HSPA8 HTRA2 IDH3A LDHB PDHB PDIA3 PLN PPP2CA PPP2CB XIAP
